cell aging
Homo sapiens, miEAA, miRPathDB GO Biological process mature

microRNAs (62):
hsa-miR-663a, hsa-miR-7157-5p, hsa-miR-449a, hsa-miR-29c-3p, hsa-miR-182-5p, hsa-miR-509-3-5p, hsa-miR-451a, hsa-miR-96-5p, hsa-miR-204-5p, hsa-miR-494-3p, hsa-miR-486-3p, hsa-miR-124-3p, hsa-miR-181a-5p, hsa-miR-29b-3p, hsa-miR-128-3p, hsa-miR-6716-3p, hsa-miR-148a-3p, hsa-miR-892b, hsa-miR-15b-5p, hsa-miR-34a-5p, hsa-miR-125b-5p, hsa-miR-1207-5p, hsa-miR-18a-3p, hsa-miR-22-3p, hsa-miR-1179,
hsa-miR-143-3p, hsa-miR-224-5p, hsa-miR-126-3p, hsa-miR-152-3p, hsa-miR-497-5p, hsa-miR-429, hsa-miR-125a-5p, hsa-miR-16-5p, hsa-miR-187-3p, hsa-miR-26a-5p, hsa-miR-4310, hsa-miR-543, hsa-miR-193a-3p, hsa-miR-145-5p, hsa-miR-206, hsa-miR-200a-3p, hsa-miR-572, hsa-miR-34a-3p, hsa-miR-181c-5p, hsa-miR-29a-3p, hsa-miR-222-3p, hsa-miR-214-3p, hsa-miR-125b-1-3p, hsa-miR-218-5p, hsa-miR-193b-3p,
hsa-miR-181b-5p, hsa-miR-9-5p, hsa-miR-4763-3p, hsa-miR-155-3p, hsa-miR-296-3p, hsa-miR-744-5p, hsa-miR-138-5p, hsa-miR-200c-3p, hsa-miR-205-5p, hsa-miR-15a-5p, hsa-miR-518c-3p, hsa-miR-155-5p
